Gene list: PC2 complex
Species: Homo sapiens
Database: Harmonizome dataset CORUM Protein Complexes
Link: http://mips.helmholtz-muenchen.de/genre/proj/corum/complexdetails.html?id=300
Set type: protein complex
Association: protein-protein complex associations from curated complexes
Measurement: association by literature curation

Genes (12):
MED10, MED14, MED16, MED17, MED20, MED21, MED24, MED27, MED31, MED6, MED7, THRAP3
